Gene set: OV90
Species: Homo sapiens
Database: Harmonizome dataset CCLE Cell Line Gene Expression Profiles
Set type: cell line
Association: gene-cell line associations by differential expression of gene across cell lines
Measurement: gene expression by microarray

High expression (408):
CDH26, KLK13, CCL26, SNAP29, MED15, ZNF74, HIC2, KLHL22, PI4KA, THAP7, LINC00479, CELA2A, LZTR1, CBLIF, KCNJ13, CLCA1, ACE2, SERPIND1, ZFPM1, NUDT9, HABP2, ISOC2, WDR72, CACHD1, NECTIN2,
APLNR, SLC7A7, SPINK1, TCN1, CRKL, MSMB, SPATA16, ALOX15, MUCL3, CPA2, TMEM92, LYPD6B, GATA6, CYP1B1-AS1, SLC5A12, CHST9, ST6GALNAC1, C8A, B3GNT6, IL9, HSD3B2, PRDM16, SEMA6D, FUT2, TLN2,
FOXA3, WTIP, HPSE, CENPE, SLC35D2, ZDHHC7, NRG3, ARSL, PLEKHA4, FZD5, TECPR1, MID1IP1, ADAM28, CDH12, PNKD, PPM1N, DUSP21, STRN4, KIAA0513, C5, L1TD1, SCARF2, SULT1E1, GSTA1, RIPPLY1,
ARHGEF15, AMELX, FOXD2, LINC00261, ASB12, PTOV1, NWD2, NYAP2, IL4, RMC1, VASP, OSBPL3, ACOT12, RCAN3, INE1, ARHGAP21, MORC4, PLCXD1, TMCO5A, MYH4, SLC46A1, ZNF628, SLC9A3-OT1, CFP, CEACAM7,
ANGPT2, KCNJ16, HYAL4, MARK4, SULT1B1, WAC, EIF5A2, ADGB, TRIM50, CMBL, LOC100507480, SPTAN1, ENKUR, LIN7C, CTDSP1, NYNRIN, CACNG3, IDH1, GNGT1, ADH1A, AQP4, ANXA10, ZNF579, ITIH2, GPC3,
CIC, TMEM212, IRS4, SPACA6, NDUFA3, RALGPS1, PRSS1, ISX, ADGRV1, PRR12, DACT2, BTN1A1, PRR15L, CYTH2, TFF1, RNASE1, NR1H4, CLDN18, SYMPK, ZFAT, SLC3A1, ZNF444, SYNPO, SPINK5, F11,
EMC10, SIGLEC11, ATP12A, PTPRH, PLAAT5, TRPV6, DMWD, MAMSTR, TMEM45B, MATN3, RIOK3, DEF8, H6PD, THAP7-AS1, MMD, AK8, USP33, APOC1, APOA1, GRK1, LRFN1, A1CF, YPEL2, SPACA1, VSIG1,
PDE9A, VAPA, TPM3, SLC28A2, MYH8, PSAPL1, OSBPL1A, GCNT1, ZSCAN23, ENTPD5, FKRP, KRT84, TCF7L1, DNAJC22, KLK1, PRSS3P2, SALL4, ST20-AS1, JCAD, TEP1, HSD3B1, STXBP4, WASL, USP54, LOC100129917,
ANKRD11, SERPINC1, LOC100507534, ITSN1, PIEZO2, FOXA2, NLRP7, CLDN6, GC, SULT2A1, PIK3R6, SLCO2A1, ATP11A, SHPK, ACAP3, DNASE1, ANGPTL3, ZNF565, C12orf56, NTS, PNLDC1, SELP, OPA3, SLC35D4, MYO18B,
SPSB1, PON1, INPP1, FGB, A2M, B3GALT5-AS1, AMOT, RBBP8, ERICH4, TELO2, PLEKHG2, DYNC2I1, PAK4, CRY2, APOB, LEFTY1, HSD17B11, KIAA0319L, KEL, TAFA2, RARRES2, CABYR, LRP5, ADH1C, ZNF252P-AS1,
H1-6, MGRN1, TLE2, CA2, CLTB, AMHR2, PRL, ACOD1, PNKP, SP8, HTATSF1P2, CARD11, YME1L1, SLC7A4, OTC, DUSP9, TMEM260, REG4, GPRC5C, FCGRT, PLBD2, IGDCC4, PIK3C2G, EGFEM1P, ADH1B,
KCNJ2, FGG, HSD17B2, MTTP, FGA, SH2D1B, EPHB6, SESN2, ARRB2, C3orf52, MEGF9, NUB1, CYP2C18, ASB9, SMAD5-AS1, ARHGAP42, KMT2C, GJA4, ATXN7L3, BMP2, PCYT2, CLTC-IT1, GDPD1, GZMB, CENPBD1P,
CSNK1D, LIPC, TCF25, CYSTM1, CYP2C9, PRR11, SULT1A2, LINC00862, FOXP4, C19orf47, PPARGC1A, RTL9, TRAV6, HES1, APOH, LMO4, PLTP, PKDCC, TSPAN8, FNIP2, UGDH, TLR8-AS1, GATC, BBOX1, ALB,
AVEN, MEGF8, COQ8B, RETREG1, RTN2, SLC22A23, TAL2, CABS1, FUNDC1, SLC19A3, FTL, SEMA4G, AOC3, COLEC10, MGST2, GXYLT1, CDH6, EPYC, APOE, CCDC60, LIN28A, KRTAP2-4, EPHA4, CEBPA, CCL20,
RETREG3, ZBTB7C-AS2, ONECUT2, KIAA0087, PRMT2IP, KANK4, MEIS2, ZNF526, CRTAM, CCDC33, TRAV26-2, TAAR2, ATP6V0E2, DUSP13B, AADAC, VANGL2, SEC23IP, INSRR, LRCH4, LOC100130357, MCHR2, TNFSF4, PUDP, SPEF1, SLC2A2,
VRK3, SYCN, RALYL, PDIA4, GPR107, TES, DYNLT3, B3GNT1, MYL4, PPP1R1C, SLC6A13, A4GNT, F2, LOC100129098, TFF2, TDO2, VTN, SLC17A8, AKR1D1, LOC285819, TYRO3, SRRM2, DAB1, RGS5, ATP6V0D2,
CCDC185, NIPA1, SH3BGRL2, TLE5, KLHL5, TULP1, FGL1, LOC100652824

Low expression (212):
MPLKIP, SIGMAR1, PACRGL, C7orf25, FAM220A, TMEM9B, MARCHF4, KLHL12, LRP8, TRIM65, TRAV21, LOC51145, SLC25A12, CCDC15, MYLK-AS1, NLRX1, ACER1, IDH2, APTX, LRRK2, ZCCHC7, SEPTIN7, MANEA, NADK2, SLC35E1,
GRIK1-AS1, C3orf38, SPTBN5, RGS10, AKIP1, PKD2L1, PSMA1, H2BC13, BTBD10, CSTF1, KLHL7, TOPORS, PRIM2, JUNB, LMBRD2, THEM6, HAO2, ARL6IP5, CDC37, LOC154872, SLC35G3, POU4F3, HACL2, FBXO28, LINC00471,
C5orf22, SLC6A9, CACNG7, CCAR2, SLC25A38, SMIM29, HIBADH, MINDY3, POLR3D, MOCS3, SLC24A4, TMEM64, UBA3, DEDD, HHIPL2, KNDC1, SLC41A1, KCTD18, TMED2, NUDT19, CYP4Z2P, DPY19L2P3, FAN1, CDK18, MIOS,
EIF3D, CCDC112, TRAPPC5, LOC339807, HHAT, SCAMP1, SALL3, SNU13, MKRN2, TCP11L1, OPN1SW, RBMY2FP, MAP6D1, WNT1, CAB39L, MYH3, CACNA1B, ZNF619, OR2B3, RIOX2, PDE7A, PDCD6, USP26, VIPAS39, SPTA1,
RBMXL2, FRG2C, PKD2L2, LINC00545, PVT1, ZBED5, POLI, OR3A2, ESS2, NR1D2, ZNF354A, MRPS10, GET3, ANKRD28, PHTF2, DENND6A, TRDMT1, TIFA, RAB5A, ADK, TDRP, ZNF25, IFITM10, TMEM60, CDYL,
ZNF654, IKZF5, SAMM50, PGM1, PTGR3, CSGALNACT2, USF1, HIKESHI, GPHN, TMEM42, TRMT1L, RAB30, PLXNB3, HDHD5, TTC41P, UBQLN3, CRTC3, LOC401442, TMEM106B, PFKFB3, CCDC174, ADPRM, PRDX6, MSC, ARL6,
NEUROG2, HACE1, ALMS1, HMGN4, RBAK, CHMP5, HERPUD2, SLMAP, PPP1R2, LIMD1, IFNK, AKAP8, CCT6B, PLP2, BCL2L13, RGS9BP, ZBTB18, LOC100147773, ZNF852, DNMT1, TAX1BP1, C1orf74, CHIC1, METTL18, MYO5A,
ZNF441, LOC338963, ZNF71, VAMP4, MSANTD1, EIF4G2, STAM, RNF141, KRT14, PLIN1, TMEM192, AVL9, ZNF12, RPL3, MYO9A, TRMT5, NTSR1, FAM120C, SYCP2L, PPARA, SLC25A17, NUP155, WDPCP, LINC00161, BRK1,
PLPP5, ZGLP1, IFI30, ARK2N, HUS1, SLC17A3, C3orf85, ARMC3, LSM3, ZHX3, TOMM22, TNFRSF17
